neural fold elevation formation
Macaca mulatta, Gene Ontology annotations

The process in which the lateral borders of the neural plate begin to migrate upwards to form the neural folds, caused by the proliferation of the underlying mesoderm.

Identifier: GO:0021502
Parent terms: is a anatomical structure formation involved in morphogenesis; part of neural fold formation
Aspect: biological process
Evidence codes: IEA electronic annotation

Genes annotated directly (1):
- BMP7 (bone morphogenetic protein 7): involved in, IEA
